# Pseudohypoaldosteronism

Organism: Homo sapiens
Source: Harmonizome dataset DisGeNET Gene-Disease Associations
Set type: disease
Association: gene-disease associations curated from genetic association studies
Measurement: genetic association by data aggregation from genome-wide association and other genetic association studies

Genes (44):
ASIC5, CBLL2, CFTR, CLDN8, COA3, CUL3, ELK3, EPHB1, GABPA, GNAS, KCNJ1, KCNMA1, KLHL2, KLHL3, LBR, MED7, MRC1, MUL1, NEDD4, NFE2L2, NR3C2, NR4A1, OSR1, PIEZO2, PRKN,
RAPGEF5, REN, S100A6, SCNN1A, SCNN1B, SCNN1G, SGK1, SLC12A1, SLC12A2, SLC12A3, SLC26A4, SLC6A2, STK24, STK39, STX16, TNF, TRPV5, WNK1, WNK4

Link: https://www.disgenet.org/browser/0/1/0/C1449842
